Organism: Caenorhabditis elegans
Source: WormBase anatomy annotations

Genes expressed here (4):
- lin-17 (Frizzled-4): WBPaper00027345
- lin-39 (Homeobox protein lin-39): WBPaper00001767
- ref-2 (Zinc finger transcription factor ref-2): WBPaper00005355
- mab-5 (Homeobox protein mab-5): WBPaper00001798

Structure: P7.p male
Identifier: WBbt:0008128
Parent terms: is a P7.p; is a hyp7 precursor cell
